GOMF_NUCLEAR_EXPORT_SIGNAL_RECEPTOR_ACTIVITY
Homo sapiens, MSigDB 2026.2.Hs, GO molecular function

nuclear export signal receptor activity

Exact source: GO:0005049

Members (14):
- CALR (calreticulin)
- CSE1L (chromosome segregation 1 like)
- EIF4ENIF1 (eukaryotic translation initiation factor 4E nuclear import factor 1)
- IPO13 (importin 13)
- NUP214 (nucleoporin 214)
- NUP42 (nucleoporin 42)
- RAN (RAN, member RAS oncogene family)
- RANBP17 (RAN binding protein 17)
- TNPO3 (transportin 3)
- XPO1 (exportin 1)
- XPO4 (exportin 4)
- XPO5 (exportin 5)
- XPO6 (exportin 6)
- XPO7 (exportin 7)
